Organism: Mus musculus
Source: miEAA, NPInter mature

microRNAs (8):
mmu-miR-1197-3p, mmu-miR-1224-5p, mmu-miR-153-3p, mmu-miR-184-3p, mmu-miR-185-5p, mmu-miR-3473a, mmu-miR-758-3p, mmu-miR-882

microRNA set: NONMMUG020500
